adenylate cyclase-inhibiting G protein-coupled glutamate receptor signaling pathway
Danio rerio, Gene Ontology annotations

An adenylate cyclase-inhibiting G protein-coupled receptor signaling pathway initiated by glutamate binding to its receptor, and ending with the regulation of a downstream cellular process.

Identifier: GO:0007196
Synonyms: adenylate cyclase-inhibiting G-protein coupled glutamate receptor signaling pathway; inhibition of adenylate cyclase activity by metabotropic glutamate receptor signaling pathway; inhibition of adenylate cyclase activity by metabotropic glutamate receptor signalling pathway; metabotropic glutamate receptor, adenylate cyclase inhibiting pathway; metabotropic glutamate receptor, adenylyl cyclase inhibiting pathway
Parent terms: is a adenylate cyclase-inhibiting G protein-coupled receptor signaling pathway; is a G protein-coupled glutamate receptor signaling pathway
Aspect: biological process
Evidence codes: IEA electronic annotation

Genes annotated directly: involved in, IEA (4):
- grm6b (glutamate metabotropic receptor 6b)
- grm2a (glutamate metabotropic receptor 2a)
- grm1a (glutamate metabotropic receptor 1a)
- grm1b (glutamate metabotropic receptor 1b)
